# Chalazion

Organism: Homo sapiens
Source: Human Phenotype Ontology gene annotations

A chronic epithelioid cell granulomatous inflammation of the meibomian gland caused by inflammation of a blocked meibomian gland. A chalazion or meibomian cyst appears as a painless tuberous swelling in the upper lid without loss of eyelashes.

Genes with this phenotype in their diseases (1):
- EXTL3 (exostosin like glycosyltransferase 3): immunoskeletal dysplasia with neurodevelopmental abnormalities (OMIM:617425, 1/3)

Identifier: HP:0010605
Synonyms: Meibomian gland lipogranuloma
Parent terms: is a Cyst of the eyelid
